Disease: cone-rod dystrophy 14
Species: Xenopus laevis
Database: Alliance of Genome Resources disease annotations
Description: A cone-rod dystrophy that is characterized by deterioration of the cone in childhood or early adult life and progressive deterioration of the rod photoreceptor cells in later life that has material basis in mutation in the GUCA1A gene on chromosome 6p21.1.
Identifier: DOID:0080314
Synonyms: COD3; cone dystrophy 3; CORD14; GUCA1A-RELATED CONDITION; GUCA1A-RELATED DISORDERS
Parent terms: is a cone-rod dystrophy; is a retinitis pigmentosa
Evidence codes: IEA electronic annotation

Associated genes (4):
- guca1a.L (guanylate cyclase activator 1A L homeolog): implicated via orthology, IEA based on GUCA1A (Hsa)
- guca1a.S (guanylate cyclase activator 1A S homeolog): implicated via orthology, IEA based on GUCA1A (Hsa)
- guca1al.L (guanylate cyclase activator 1A like L homeolog): implicated via orthology, IEA based on GUCA1A (Hsa)
- guca1al.S (guanylate cyclase activator 1A like S homeolog): implicated via orthology, IEA based on GUCA1A (Hsa)
